# PMC3243033__F1

Organism: Homo sapiens
Source: Harmonizome dataset PFOCR Pathway Figure Associations 2024
Set type: pathway
Association: protein-pathway associations extracted from figures in published literature
Measurement: association by literature curation

Regulation of epidermal homeostasis by PCP signaling (Pathway Figure Optical Character Recognition, )

Genes (19):
FUZ, GRHL3, ROR2, RACK1, VANGL1, IGL, CDC42, CELSR3, CELSR2, CTHRC1, RHOA, CELSR1, WNT11, RAC1, VANGL2, DAAM1, PTK7, ANKRD6, GPC4

Study: PMC3243033
Link: https://pfocr.wikipathways.org/figures/PMC3243033__F1.html
